microRNA set: protein targeting to membrane (GO:0006612)
Species: Homo sapiens
Database: miEAA, GO Annotations indirect mature

microRNAs (873):
hsa-miR-30c-1-3p hsa-miR-4436b-3p hsa-miR-6834-5p hsa-miR-3145-5p hsa-miR-4537 hsa-miR-4767 hsa-miR-375-3p hsa-miR-338-3p hsa-miR-4768-5p hsa-miR-1252-3p hsa-miR-548bb-5p hsa-miR-4645-5p hsa-miR-629-3p hsa-miR-4648 hsa-miR-4671-3p hsa-miR-7107-5p hsa-miR-519a-3p hsa-miR-4755-5p hsa-miR-7156-3p hsa-miR-4523 hsa-miR-4795-5p hsa-miR-198 hsa-miR-6760-5p hsa-miR-136-5p hsa-miR-4711-3p
hsa-miR-4328 hsa-miR-3972 hsa-miR-5581-3p hsa-miR-944 hsa-miR-548c-5p hsa-miR-4731-5p hsa-miR-3940-5p hsa-miR-4294 hsa-miR-373-5p hsa-miR-7847-3p hsa-miR-3613-3p hsa-miR-500a-5p hsa-miR-642a-5p hsa-miR-6736-3p hsa-miR-5197-3p hsa-miR-548o-5p hsa-miR-145-5p hsa-miR-6885-3p hsa-miR-342-3p hsa-miR-642b-5p hsa-miR-1247-3p hsa-miR-181a-2-3p hsa-miR-7162-3p hsa-miR-6848-5p hsa-miR-543
hsa-miR-6867-3p hsa-miR-539-3p hsa-miR-519c-3p hsa-miR-6757-5p hsa-miR-140-3p hsa-miR-6740-5p hsa-miR-507 hsa-miR-4724-5p hsa-miR-4685-3p hsa-miR-7111-5p hsa-miR-4659a-3p hsa-miR-5589-5p hsa-miR-760 hsa-miR-4707-3p hsa-miR-7156-5p hsa-miR-2115-5p hsa-miR-1263 hsa-miR-6822-3p hsa-miR-1236-3p hsa-miR-103a-3p hsa-miR-573 hsa-miR-4487 hsa-miR-6508-5p hsa-miR-6727-3p hsa-miR-6864-5p
hsa-miR-224-3p hsa-miR-6864-3p hsa-miR-6893-3p hsa-miR-6805-3p hsa-miR-1301-3p hsa-miR-92a-3p hsa-miR-6780b-5p hsa-miR-522-5p hsa-miR-4423-3p hsa-miR-541-5p hsa-miR-501-5p hsa-miR-513c-3p hsa-miR-449a hsa-miR-378c hsa-miR-744-3p hsa-let-7g-3p hsa-miR-548ad-5p hsa-miR-5571-5p hsa-miR-181b-5p hsa-miR-34a-5p hsa-miR-584-5p hsa-miR-185-3p hsa-miR-548d-5p hsa-miR-4777-5p hsa-miR-30a-3p
hsa-miR-7113-3p hsa-miR-1226-3p hsa-miR-570-3p hsa-miR-3154 hsa-miR-873-5p hsa-miR-590-3p hsa-miR-559 hsa-miR-6800-3p hsa-miR-1294 hsa-miR-4747-3p hsa-miR-1249-5p hsa-miR-8054 hsa-miR-4723-5p hsa-miR-509-5p hsa-miR-337-3p hsa-miR-4799-3p hsa-miR-6875-5p hsa-miR-7515 hsa-miR-4699-5p hsa-miR-424-5p hsa-miR-362-3p hsa-miR-4507 hsa-miR-98-5p hsa-miR-6754-5p hsa-miR-3140-3p
hsa-miR-6842-5p hsa-miR-1185-2-3p hsa-miR-21-5p hsa-miR-520a-3p hsa-miR-4667-3p hsa-miR-6752-5p hsa-miR-331-3p hsa-miR-6812-3p hsa-miR-1271-3p hsa-miR-372-3p hsa-miR-6811-5p hsa-miR-6773-5p hsa-miR-3158-3p hsa-miR-6746-5p hsa-miR-671-5p hsa-miR-1-5p hsa-miR-409-5p hsa-miR-4687-5p hsa-miR-203b-5p hsa-miR-302f hsa-miR-3606-5p hsa-miR-3652 hsa-miR-4668-5p hsa-miR-4322 hsa-miR-330-3p
hsa-miR-888-5p hsa-miR-4801 hsa-miR-4273 hsa-miR-7112-5p hsa-miR-20a-5p hsa-miR-744-5p hsa-miR-4662a-3p hsa-miR-10a-5p hsa-miR-6718-5p hsa-miR-4677-5p hsa-miR-936 hsa-miR-506-3p hsa-miR-548l hsa-miR-3122 hsa-miR-329-3p hsa-miR-195-5p hsa-miR-30d-3p hsa-miR-3666 hsa-miR-6134 hsa-miR-324-5p hsa-miR-129-5p hsa-miR-125a-3p hsa-miR-6818-5p hsa-miR-1912-3p hsa-miR-199b-5p
hsa-miR-19a-3p hsa-miR-762 hsa-miR-6720-5p hsa-miR-301a-3p hsa-miR-4469 hsa-miR-550a-5p hsa-miR-6795-5p hsa-miR-371a-5p hsa-miR-378h hsa-miR-29c-3p hsa-miR-578 hsa-miR-486-5p hsa-miR-582-5p hsa-miR-204-5p hsa-miR-557 hsa-miR-4673 hsa-miR-520c-3p hsa-miR-130a-3p hsa-miR-1304-3p hsa-miR-20b-5p hsa-miR-31-5p hsa-miR-655-3p hsa-miR-4791 hsa-miR-6855-3p hsa-let-7a-2-3p
hsa-miR-3119 hsa-miR-550b-2-5p hsa-miR-3616-5p hsa-miR-149-5p hsa-miR-4436b-5p hsa-miR-765 hsa-miR-508-5p hsa-miR-186-3p hsa-miR-4472 hsa-miR-4284 hsa-miR-370-3p hsa-miR-6757-3p hsa-miR-548ae-5p hsa-miR-15a-5p hsa-miR-513c-5p hsa-miR-3162-5p hsa-miR-6511b-3p hsa-miR-4713-5p hsa-miR-6759-5p hsa-miR-6778-3p hsa-miR-6870-5p hsa-miR-199a-5p hsa-miR-548g-5p hsa-miR-548ab hsa-miR-181a-5p
hsa-miR-8059 hsa-miR-16-1-3p hsa-miR-758-5p hsa-miR-550a-3-5p hsa-miR-610 hsa-miR-603 hsa-miR-3185 hsa-miR-127-5p hsa-miR-4713-3p hsa-miR-6817-3p hsa-miR-658 hsa-miR-4739 hsa-miR-30c-5p hsa-miR-6782-3p hsa-miR-1226-5p hsa-miR-6836-3p hsa-miR-3150b-3p hsa-miR-296-5p hsa-miR-1468-3p hsa-miR-661 hsa-miR-4257 hsa-miR-3194-5p hsa-miR-208a-5p hsa-miR-6749-3p hsa-miR-509-3-5p
hsa-miR-1292-3p hsa-miR-4733-3p hsa-miR-421 hsa-miR-519d-3p hsa-miR-6761-5p hsa-miR-423-3p hsa-miR-4703-5p hsa-miR-6086 hsa-miR-628-3p hsa-miR-7153-3p hsa-miR-574-5p hsa-miR-5584-5p hsa-miR-24-3p hsa-miR-8057 hsa-miR-4513 hsa-miR-1285-5p hsa-miR-6808-5p hsa-miR-376c-3p hsa-miR-6516-5p hsa-miR-196a-3p hsa-miR-378e hsa-miR-7703 hsa-miR-522-3p hsa-miR-3170 hsa-miR-484
hsa-miR-6857-3p hsa-miR-513a-3p hsa-miR-1275 hsa-miR-519b-3p hsa-miR-6852-5p hsa-miR-1470 hsa-miR-4433b-5p hsa-miR-6511a-5p hsa-miR-3190-3p hsa-miR-3674 hsa-miR-4510 hsa-miR-5187-3p hsa-miR-1976 hsa-miR-7151-3p hsa-miR-4775 hsa-miR-3135b hsa-miR-107 hsa-miR-1343-3p hsa-miR-6804-3p hsa-let-7b-5p hsa-miR-4449 hsa-miR-4492 hsa-miR-3665 hsa-miR-6511a-3p hsa-miR-6825-5p
hsa-miR-30d-5p hsa-miR-4302 hsa-miR-520e-3p hsa-miR-607 hsa-miR-4712-5p hsa-miR-141-5p hsa-miR-487a-3p hsa-miR-3120-5p hsa-miR-29b-3p hsa-miR-7845-5p hsa-miR-378a-3p hsa-miR-3144-3p hsa-miR-512-3p hsa-miR-6849-3p hsa-miR-5682 hsa-miR-4539 hsa-miR-9-5p hsa-miR-3692-3p hsa-miR-526b-3p hsa-miR-15b-5p hsa-miR-660-3p hsa-let-7f-2-3p hsa-miR-548c-3p hsa-miR-511-3p hsa-let-7c-3p
hsa-miR-4309 hsa-miR-6835-3p hsa-miR-4646-5p hsa-miR-5697 hsa-miR-5186 hsa-miR-2682-5p hsa-miR-1202 hsa-miR-5694 hsa-miR-3128 hsa-miR-548am-5p hsa-miR-3136-5p hsa-miR-93-5p hsa-miR-4786-3p hsa-miR-520f-5p hsa-miR-646 hsa-miR-182-5p hsa-miR-544b hsa-miR-548a-5p hsa-miR-4465 hsa-miR-5006-3p hsa-miR-454-3p hsa-miR-34b-5p hsa-miR-6798-3p hsa-miR-643 hsa-miR-1234-3p
hsa-miR-6499-5p hsa-miR-1-3p hsa-miR-7157-5p hsa-miR-301b-3p hsa-miR-6770-5p hsa-miR-4736 hsa-miR-6794-3p hsa-miR-4446-5p hsa-miR-1910-3p hsa-miR-6724-5p hsa-miR-1537-3p hsa-miR-148a-3p hsa-miR-7160-5p hsa-miR-3662 hsa-miR-6831-3p hsa-miR-6809-5p hsa-miR-4640-3p hsa-miR-106b-5p hsa-miR-199a-3p hsa-miR-6788-5p hsa-miR-6514-5p hsa-miR-4684-5p hsa-miR-6133 hsa-miR-516a-3p hsa-miR-7152-5p
hsa-miR-223-5p hsa-miR-216b-3p hsa-miR-6855-5p hsa-miR-194-3p hsa-miR-1229-3p hsa-miR-154-3p hsa-miR-1260a hsa-miR-6777-3p hsa-miR-4665-5p hsa-miR-302b-3p hsa-miR-7158-5p hsa-miR-211-3p hsa-miR-523-5p hsa-miR-134-5p hsa-miR-629-5p hsa-miR-3194-3p hsa-miR-505-5p hsa-miR-26b-5p hsa-miR-211-5p hsa-miR-1296-3p hsa-miR-548ak hsa-miR-6880-5p hsa-miR-6796-3p hsa-miR-6867-5p hsa-miR-377-3p
hsa-miR-8073 hsa-miR-3646 hsa-miR-335-3p hsa-miR-5196-5p hsa-miR-4744 hsa-miR-520d-3p hsa-miR-4525 hsa-miR-6838-5p hsa-miR-302d-3p hsa-miR-1287-5p hsa-miR-585-5p hsa-miR-296-3p hsa-miR-4691-5p hsa-miR-4686 hsa-miR-497-5p hsa-miR-449b-3p hsa-miR-6511b-5p hsa-miR-7110-3p hsa-miR-186-5p hsa-miR-519c-5p hsa-miR-6875-3p hsa-miR-92b-3p hsa-miR-548as-5p hsa-miR-298 hsa-miR-4303
hsa-miR-6871-3p hsa-miR-4797-5p hsa-miR-6083 hsa-miR-4726-3p hsa-miR-6768-3p hsa-miR-132-3p hsa-miR-378f hsa-miR-6851-5p hsa-miR-582-3p hsa-miR-6130 hsa-miR-4265 hsa-miR-588 hsa-miR-1227-3p hsa-miR-6783-3p hsa-miR-143-5p hsa-miR-5010-5p hsa-miR-302c-3p hsa-miR-877-5p hsa-miR-548av-5p hsa-miR-4534 hsa-miR-149-3p hsa-miR-144-3p hsa-miR-3611 hsa-miR-892c-3p hsa-miR-4439
hsa-miR-6778-5p hsa-miR-5003-3p hsa-miR-339-5p hsa-miR-137-3p hsa-miR-6894-5p hsa-miR-3606-3p hsa-miR-130b-3p hsa-miR-5089-5p hsa-miR-371b-5p hsa-miR-32-5p hsa-miR-548aw hsa-miR-193b-5p hsa-miR-6506-5p hsa-miR-1178-3p hsa-miR-4296 hsa-miR-4639-5p hsa-miR-6513-5p hsa-miR-1297 hsa-miR-548aj-5p hsa-miR-520a-5p hsa-miR-526b-5p hsa-miR-515-5p hsa-miR-449c-5p hsa-miR-4659b-3p hsa-miR-520b-3p
hsa-miR-361-3p hsa-miR-7843-3p hsa-miR-648 hsa-miR-3675-3p hsa-miR-655-5p hsa-miR-616-5p hsa-miR-208b-5p hsa-miR-28-5p hsa-miR-562 hsa-miR-4747-5p hsa-miR-3127-3p hsa-miR-452-5p hsa-miR-2861 hsa-miR-8068 hsa-miR-5588-5p hsa-miR-6873-3p hsa-miR-4251 hsa-miR-16-5p hsa-miR-302a-3p hsa-miR-4784 hsa-miR-4639-3p hsa-miR-3139 hsa-miR-6512-5p hsa-miR-6792-3p hsa-miR-4728-5p
hsa-miR-6834-3p hsa-miR-548x-5p hsa-miR-516b-3p hsa-miR-770-5p hsa-miR-4762-3p hsa-miR-4471 hsa-miR-5195-3p hsa-miR-6799-5p hsa-miR-498-5p hsa-miR-623 hsa-miR-4694-3p hsa-miR-1200 hsa-miR-4802-5p hsa-miR-4654 hsa-miR-6783-5p hsa-miR-1289 hsa-miR-652-3p hsa-miR-7155-5p hsa-miR-759 hsa-miR-19b-3p hsa-miR-769-5p hsa-miR-122-3p hsa-miR-330-5p hsa-miR-106a-3p hsa-miR-589-3p
hsa-miR-548j-5p hsa-miR-216b-5p hsa-miR-4676-3p hsa-miR-1185-1-3p hsa-miR-27a-3p hsa-miR-4714-3p hsa-miR-3201 hsa-miR-30b-5p hsa-miR-4720-5p hsa-miR-4252 hsa-miR-548an hsa-miR-4514 hsa-miR-519e-5p hsa-miR-3692-5p hsa-miR-6797-5p hsa-miR-665 hsa-miR-548ar-5p hsa-miR-6515-5p hsa-miR-1245a hsa-miR-4789-3p hsa-miR-518c-5p hsa-miR-625-5p hsa-miR-25-3p hsa-miR-6764-5p hsa-miR-192-3p
hsa-miR-6771-3p hsa-miR-4279 hsa-miR-125a-5p hsa-miR-3126-5p hsa-miR-7851-3p hsa-miR-222-5p hsa-miR-514b-3p hsa-miR-6504-3p hsa-miR-4441 hsa-miR-218-5p hsa-miR-221-5p hsa-miR-7977 hsa-miR-106a-5p hsa-miR-8067 hsa-miR-4270 hsa-miR-4524a-3p hsa-miR-1279 hsa-miR-526a-5p hsa-miR-219b-5p hsa-miR-25-5p hsa-miR-548au-5p hsa-miR-887-5p hsa-miR-548e-5p hsa-miR-148b-3p hsa-miR-155-3p
hsa-miR-6785-5p hsa-miR-152-3p hsa-miR-3152-5p hsa-miR-1253 hsa-miR-4742-3p hsa-miR-378i hsa-miR-372-5p hsa-miR-1295b-5p hsa-miR-215-5p hsa-miR-4722-3p hsa-miR-6840-3p hsa-miR-101-3p hsa-miR-4635 hsa-miR-26a-5p hsa-miR-17-5p hsa-miR-3944-5p hsa-miR-8485 hsa-miR-548h-5p hsa-miR-939-3p hsa-miR-19b-1-5p hsa-miR-3178 hsa-miR-619-5p hsa-miR-6862-3p hsa-miR-297 hsa-miR-4646-3p
hsa-miR-30a-5p hsa-miR-6731-5p hsa-miR-449b-5p hsa-miR-4638-3p hsa-miR-34c-5p hsa-miR-4482-5p hsa-miR-3689d hsa-miR-548y hsa-miR-3942-5p hsa-miR-877-3p hsa-miR-20b-3p hsa-miR-466 hsa-miR-5691 hsa-miR-5006-5p hsa-miR-4709-5p hsa-miR-17-3p hsa-miR-377-5p hsa-miR-383-3p hsa-miR-328-3p hsa-miR-548ay-5p hsa-miR-708-5p hsa-miR-8079 hsa-miR-4731-3p hsa-miR-218-2-3p hsa-miR-5586-3p
hsa-miR-6832-3p hsa-miR-548k hsa-miR-5193 hsa-miR-6847-5p hsa-miR-548f-5p hsa-miR-548aq-5p hsa-miR-3714 hsa-miR-7850-5p hsa-miR-615-3p hsa-miR-378b hsa-miR-302e hsa-miR-487b-5p hsa-miR-6715a-3p hsa-miR-4793-3p hsa-miR-4690-5p hsa-miR-6509-3p hsa-miR-6807-5p hsa-miR-140-5p hsa-miR-335-5p hsa-miR-3129-5p hsa-miR-3179 hsa-miR-29a-3p hsa-miR-18a-3p hsa-miR-30e-3p hsa-miR-520g-3p
hsa-miR-124-3p hsa-miR-6784-3p hsa-miR-181c-5p hsa-miR-6780b-3p hsa-miR-5698 hsa-miR-6129 hsa-miR-4455 hsa-miR-455-3p hsa-miR-5001-5p hsa-miR-548ap-5p hsa-miR-8063 hsa-miR-6892-3p hsa-miR-3160-5p hsa-miR-4480 hsa-miR-922 hsa-miR-4498 hsa-miR-4528 hsa-miR-18a-5p hsa-miR-8085 hsa-miR-5007-5p hsa-miR-1205 hsa-miR-4287 hsa-miR-155-5p hsa-miR-451b hsa-miR-3187-3p
hsa-miR-2276-5p hsa-miR-519b-5p hsa-miR-493-5p hsa-miR-4692 hsa-miR-203a-3p hsa-miR-6165 hsa-miR-7154-3p hsa-miR-6499-3p hsa-miR-30e-5p hsa-miR-518d-5p hsa-miR-3130-5p hsa-miR-6888-3p hsa-miR-5680 hsa-miR-32-3p hsa-miR-7854-3p hsa-miR-452-3p hsa-miR-4329 hsa-miR-875-5p hsa-miR-374c-5p hsa-miR-519d-5p hsa-miR-503-5p hsa-miR-3198 hsa-miR-191-5p hsa-miR-940 hsa-miR-100-5p
hsa-miR-203a-5p hsa-miR-6715b-3p hsa-miR-1915-3p hsa-miR-422a hsa-miR-3910 hsa-miR-519a-5p hsa-miR-150-5p hsa-miR-363-3p hsa-miR-514b-5p hsa-miR-3116 hsa-miR-3934-5p hsa-miR-4324 hsa-miR-7856-5p hsa-miR-4438 hsa-miR-4695-5p hsa-miR-1261 hsa-miR-5687 hsa-miR-1224-3p hsa-miR-4803 hsa-miR-6796-5p hsa-miR-6512-3p hsa-miR-4310 hsa-miR-627-3p hsa-miR-3614-5p hsa-miR-3158-5p
hsa-miR-3650 hsa-miR-192-5p hsa-miR-4452 hsa-miR-4710 hsa-miR-4460 hsa-miR-3937 hsa-miR-483-3p hsa-miR-3137 hsa-miR-3913-5p hsa-miR-4262 hsa-miR-518f-5p hsa-miR-4725-3p hsa-miR-378d hsa-miR-1322 hsa-miR-30c-2-3p hsa-miR-606 hsa-miR-93-3p hsa-miR-3672 hsa-miR-1260b hsa-miR-548s hsa-miR-3190-5p hsa-miR-6739-3p hsa-miR-3175 hsa-miR-3177-5p hsa-miR-3928-3p
hsa-miR-122-5p hsa-miR-4435 hsa-miR-4447 hsa-miR-6792-5p hsa-miR-6890-3p hsa-miR-6833-3p hsa-miR-508-3p hsa-miR-633 hsa-miR-4662a-5p hsa-miR-6756-3p hsa-miR-4701-5p hsa-miR-4318 hsa-miR-5702 hsa-miR-373-3p hsa-miR-525-5p hsa-miR-3926 hsa-miR-1277-5p hsa-miR-6791-3p hsa-miR-7106-5p hsa-miR-4653-3p hsa-miR-6829-3p hsa-miR-204-3p hsa-miR-885-3p hsa-miR-766-5p hsa-miR-4276
hsa-miR-7-5p hsa-miR-1184 hsa-miR-367-3p hsa-miR-6127 hsa-miR-4433a-5p hsa-miR-766-3p hsa-miR-6747-5p hsa-miR-6872-3p hsa-miR-3941 hsa-miR-199b-3p hsa-miR-5001-3p hsa-miR-6809-3p hsa-miR-6845-3p hsa-miR-657 hsa-miR-4524b-5p hsa-miR-545-3p hsa-miR-924 hsa-miR-6839-3p hsa-miR-6887-5p hsa-miR-885-5p hsa-miR-4666a-5p hsa-miR-4418 hsa-miR-587 hsa-miR-6883-5p hsa-miR-299-5p
hsa-miR-518e-5p hsa-miR-6868-5p hsa-miR-487a-5p hsa-miR-338-5p hsa-miR-4680-5p hsa-miR-383-5p hsa-miR-5009-3p hsa-miR-8064 hsa-miR-6765-3p hsa-miR-4769-5p hsa-miR-450a-1-3p hsa-miR-4271 hsa-miR-6742-3p hsa-miR-197-3p hsa-miR-324-3p hsa-miR-4503 hsa-miR-6846-5p hsa-miR-6893-5p hsa-miR-181d-5p hsa-miR-4444 hsa-miR-202-5p hsa-miR-520h hsa-miR-4717-3p hsa-miR-205-3p hsa-miR-497-3p
hsa-miR-485-3p hsa-miR-4295 hsa-miR-2113 hsa-miR-943 hsa-miR-423-5p hsa-miR-6734-5p hsa-miR-676-5p hsa-miR-514a-3p hsa-miR-451a hsa-miR-3529-3p hsa-miR-4325 hsa-miR-6510-5p hsa-miR-6850-3p hsa-miR-376a-3p hsa-miR-4774-3p hsa-miR-4267 hsa-miR-7110-5p hsa-miR-4672 hsa-miR-4430 hsa-miR-6747-3p hsa-miR-5010-3p hsa-miR-5004-3p hsa-miR-378a-5p hsa-miR-4475 hsa-miR-1233-5p
hsa-miR-520c-5p hsa-miR-6805-5p hsa-miR-3942-3p hsa-miR-6500-3p hsa-miR-7162-5p hsa-miR-3202 hsa-miR-8082 hsa-miR-548w hsa-miR-6869-5p hsa-miR-7109-3p hsa-miR-4524a-5p hsa-miR-567 hsa-miR-548b-5p hsa-miR-4780 hsa-miR-210-3p hsa-miR-4443 hsa-miR-8055 hsa-miR-3074-5p hsa-miR-1825 hsa-miR-4670-3p hsa-miR-548i hsa-miR-4668-3p hsa-miR-4282
